# P4E6

Organism: Homo sapiens
Source: Enrichr library DepMap CRISPR GeneDependency CellLines 2023
Set type: genes whose CRISPR knockout reduces the fitness of a cancer cell line
Resource: https://depmap.org/

Genes (570):
AARS2, AASDHPPT, ACACA, ACAD9, ACAT2, ACTR5, ADH5, AHCYL1, AIFM1, AK2, ALG10B, ALX3, ANAPC13, ANKRD49, APC, ARHGEF7, ARID2, ARMC5, ASCC3, ATMIN, ATP13A1, ATP5MC2, ATP5ME, ATP5MGL, ATP5PF,
ATP5PO, ATP6V0E1, ATPAF2, ATXN10, AURKAIP1, BAP1, BARD1, BCS1L, BIRC6, BLM, BLTP1, BOLA3, BRAP, BRAT1, BRCA2, BRIP1, C19orf25, C1QBP, C6orf136, C9orf78, CAB39, CAD, CAMSAP2, CAND1, CAPZA1,
CARM1, CARS2, CCDC12, CCDC93, CCS, CD2BP2, CDC25A, CDCA3, CDIN1, CDK6, CEP55, CEPT1, CFDP1, CHD8, CIAO2A, CIRSR, CNN2, CNOT2, COA3, COA5, COA6, COA7, COASY, COG4, COQ2,
COQ3, COQ5, COQ7, COX10, COX11, COX14, COX15, COX16, COX19, COX4I1, COX5B, COX6B1, COX6C, COX8A, COXFA4, CPAP, CPOX, CROCC, CS, CTC1, CTDNEP1, CTDSPL2, CWC25, CWF19L1, CYB5B,
CYB5R4, CYC1, CYP51A1, DARS2, DCP2, DDX1, DDX19A, DDX28, DHODH, DHX30, DICER1, DLD, DMAC1, DMAC2, DNAJB6, DNLZ, DOLK, DOLPP1, DPH1, DPM3, DPY30, DROSHA, E2F3, EAF1, EARS2,
EBP, ECSIT, EDC4, EEFSEC, EFR3A, EGFR, EHMT2, EIF3K, EIF5B, ELAVL1, ELOF1, EMC1, EMC2, EMC4, ENO1, ERAL1, ERCC1, ERCC4, ERCC6L, EXOC2, EXOC4, EXOC7, EXOC8, F11R, FAAP100,
FAAP24, FAF2, FANCA, FANCC, FANCD2, FANCE, FANCI, FANCL, FANCM, FARS2, FASN, FASTKD4, FASTKD5, FDFT1, FH, FKBPL, FOXM1, FOXO3B, FOXRED1, FURIN, GAB1, GADD45GIP1, GATB, GATC, GCSH,
GET1, GFM1, GFM2, GGTLC1, GLRX5, GMNN, GOLGA8R, GOLT1B, GOSR1, GPI, GRSF1, GTF3C6, GTPBP10, GTPBP8, GUCA2A, H2BC3, HAPSTR1, HARS2, HCCS, HIGD2A, HNRNPA1, HNRNPA1L2, HNRNPF, HSD17B10, HSD17B12,
HSD17B7, HSPA13, HUS1, IBA57, ICE2, IDH3A, IGF1R, IGLON5, IMMT, INTS13, INTS14, INTS15, ISCA1, IST1, ITGB1, JTB, JUNB, KATNB1, KCTD10, KDM8, KDSR, KEAP1, KLF5, KMT2D, KMT5B,
KRABD5, LAMTOR4, LARP7, LARS2, LCMT1, LENG1, LENG8, LGALS9B, LIAS, LIG3, LIN37, LIN54, LIPT1, LRRC37A2, LSS, LTAP1, MALSU1, MATR3, MBTPS2, MCMBP, MCPH1, MDC1, MED10, MED24, MED7,
METTL17, MGAT1, MGAT2, MIMS1, MIPEP, MNT, MPV17L2, MRE11, MRM2, MRM3, MRPL11, MRPL12, MRPL13, MRPL14, MRPL15, MRPL16, MRPL17, MRPL18, MRPL19, MRPL2, MRPL20, MRPL22, MRPL23, MRPL24, MRPL28,
MRPL3, MRPL40, MRPL42, MRPL44, MRPL46, MRPL47, MRPL48, MRPL50, MRPL51, MRPL52, MRPL54, MRPL58, MRPL9, MRPS15, MRPS17, MRPS18B, MRPS18C, MRPS2, MRPS25, MRPS26, MRPS27, MRPS28, MRPS30, MRPS31, MRPS33,
MRPS35, MRPS6, MRPS7, MRPS9, MSMO1, MT1G, MT2A, MTERF3, MTFMT, MTG1, MTIF2, MTO1, MTRF1L, MTRFR, MYBL2, NAA35, NAF1, NARS2, NDUFA1, NDUFA10, NDUFA13, NDUFA2, NDUFA3, NDUFA5, NDUFA6,
NDUFA8, NDUFA9, NDUFAF3, NDUFAF4, NDUFAF5, NDUFAF6, NDUFAF7, NDUFB11, NDUFB2, NDUFB4, NDUFB5, NDUFB6, NDUFB8, NDUFC1, NDUFS1, NDUFS2, NDUFS7, NDUFV1, NDUFV2, NFRKB, NFU1, NFYA, NGRN, NME6, NOA1,
NR3C1, NSDHL, NSMCE1, NSMCE2, NSMCE4A, NSRP1, NSUN4, NUBPL, NUP188, NUP35, NUP58, NXT1, OLA1, ORC2, ORC3, OST4, OTUD5, OXSM, PABIR1, PALB2, PARS2, PDE12, PDSS1, PDSS2, PET100,
PET117, PI4KB, PIGL, PIK3CA, PITRM1, PKN2, PMVK, PNISR, PNKP, POLG, POLG2, POLR1G, POLR2M, POM121, POTEF, POTEH, PPA2, PPME1, PPP6R3, PRCC, PRDM10, PRORP, PRPF39, PSTK, PTAR1,
PTBP1, PTCD1, PTP4A1, PTTG1, PYURF, QRSL1, RAB10, RAB35, RAB6A, RABIF, RANBP1, RARS2, RBFA, RBM10, RBM18, RBSN, RCC1L, REV3L, REXO2, RFWD3, RGP1, RIPK3, RMI2, RMND1, RMND5A,
RND1, RNF25, RNH1, RPRD1B, RPUSD3, RPUSD4, RRAGA, RRAGC, RTN4IP1, RTRAF, SACK1D, SACK1H, SAP130, SC5D, SCO1, SCO2, SEC62, SERF2, SETD2, SFR1, SFTA2, SHLD2, SLC25A19, SLC25A26, SLC25A33,
SLC25A36, SLC25A38, SLC25A51, SLC2A1, SLC30A9, SLC31A1, SLC3A2, SLC4A7, SLC7A6, SLIRP, SLX4, SMARCA4, SNRNP48, SNRPA, SP2, SPAG5, SPATA31A7, SPICE1, SPPL3, SPTSSA, SQLE, SREBF2, SREK1, SRRM2, SSBP1,
STAMBP, STEEP1, STIP1, STN1, STT3A, STX4, STXBP3, SYNCRIP, TAF1D, TAFAZZIN, TEAD1, TECR, TEFM, TEN1, TFB1M, THOC6, TIAL1, TIMMDC1, TIPRL, TJP1, TKT, TLN1, TMCO6, TMEM11, TMEM127,
TMEM131, TMEM167A, TMEM41B, TMX2, TNNT2, TNPO1, TOMM70, TOX4, TP63, TPRKB, TRAPPC13, TRAPPC2L, TRIP13, TRIT1, TRMT10C, TRMT6, TRNAU1AP, TRUB2, TSC1, TSC2, TSC22D2, TSEN34, TSFM, TUFM, TWNK,
UBA5, UBA6, UBAP2L, UBE2H, UBE2T, UBE2V1, UBE3A, UBR5, UFC1, UFL1, UMPS, UNC50, UQCC1, UQCC2, UQCC3, UQCR10, UQCRB, UQCRQ, USB1, USE1, USF2, UTP14A, UXS1, VPS36, VPS45,
VPS52, VPS53, VPS54, WAC, WAPL, WARS2, WBP4, XRCC2, XRCC4, YAP1, YBEY, YEATS2, YIPF5, ZBTB7A, ZC3H13, ZFP36L2, ZNF511, ZNF91, ZNHIT1, ZRANB2
